Organism: Homo sapiens
Source: ENCORI (starBase), predicted sites supported by Argonaute CLIP-seq

Targets (254):
CHD1, NCR3LG1, CDR2L, ACVR2A, C2orf68, RAB11FIP4, SPRING1, NAMPT, H2AZ2, AKAP6, TMEM170B, CIZ1, ELP6, AKT1, HMGCS1, UBR7, MINK1, ZNF655, NFIA, IMPACT, ARHGAP21, CDK6, RRAGA, MAP3K9, UBA5,
GULP1, PPM1B, SOX11, CTPS2, GPD2, DNAJB12, PLEKHA8, AC013717.1, STK4, NDEL1, MYT1L, C1D, TRIM25, ATP13A3, AGL, SETD2, ATP1A1, ST6GALNAC3, ELL2, WDR26, LATS2, SLC71A2, MARK2, MAPK10, MAPK6,
XPO1, ZRANB2, DNAJB11, GINS1, DIO2, TFRC, CYP51A1, SOX6, PDE4D, CHD9, SLC23A2, DHX30, ZNF83, GASK1B, ARID1A, VPS39, GATA2, CEP15, CCDC93, BTG2, ANKRD13C, NBN, FOXF2, EVI5, SRSF1,
UBE2R2, ELOA, CDC73, PHF20, HYAL1, CNKSR2, XPO7, DDX3X, USP6NL, QKI, SAMD4A, FMR1, ZNF507, CCND3, RAD1, BTRC, ROCK2, SMC5, MRPL30, JMJD1C, CPNE3, AP3S1, TSPYL1, TXLNG, PLXNB2,
SNAP29, FIGNL1, RGMA, APH1A, CNOT4, FKBP15, SBNO1, TPBG, GAS2L3, CDCA7, MARS1, HERC4, KDM5C, YWHAH, PI4KB, SS18, PFN2, RPS6KB1, B4GALT1, IRF2, TRIM44, SOCS4, ZNF365, POLE, SSR3,
ZFAND5, LRRC8C, ATP5F1E, COTL1, PPIG, RNF111, ZFYVE26, ZNF444, LNPEP, AXL, LDB2, SURF4, UHMK1, MAPK8, IVD, MSL1, SHOC2, TET1, ATOSA, RFX7, FMNL3, TGFBR1, TMEM216, POLDIP3, NEURL1B,
ARL5A, AFTPH, TUSC2, MAPK14, KIF21B, RAB12, PSMC5, FLNB, SGIP1, PLAGL2, OSBPL8, ZSWIM3, RASD1, G3BP1, ZNF417, TAOK1, SKIL, PRX, NID1, NPNT, ATP1B1, PAPOLA, ALDH3B2, DDX54, FZD3,
SREK1IP1, DST, TOR1AIP2, OTUD4, MIDEAS, TNKS, MBTD1, ISL1, MALT1, NFATC2, CRIM1, ZNF609, POFUT4, SMURF2, TPMT, ZFHX4, PPIA, STX3, NUCKS1, RPL13, FLNA, CPEB4, SGMS2, VCL, POU2F1,
ENTPD1, AC015813.2, DNAJC9, FAM199X, WNT10B, PROX1, PABPC3, NLGN4Y, PKM, ANPEP, DYRK1A, ZNF587, PDLIM5, BMF, CGGBP1, SLC39A10, ZNF207, AHR, CHURC1, ACYP1, SYT11, SLC4A7, PDCL, ATP10D, IREB2,
PALLD, KCNQ4, TRPS1, PURA, TYW3, KMT2D, FUT4, ZBTB38, PPARGC1B, PVR, TOPBP1, MCM5, MMD, PSAT1, RRP1B, SP1, UBE2D2, ITGAV, CLIC4, P4HA2, CLCN3, PRMT1, TAB2, GRAMD2B, SLC16A6,
ATF2, SEC23IP, MED21, PLEK

microRNA: hsa-miR-3200-3p
